Organism: Homo sapiens
Source: miEAA, miRWalk Diseases mature

microRNAs (1):
- hsa-miR-196a-5p

microRNA set: Barrett Esophagus
